negative regulation of bone resorption
Canis lupus familiaris, Gene Ontology annotations

Any process that stops, prevents, or reduces the frequency, rate or extent of bone resorption.

Identifier: GO:0045779
Synonyms: down regulation of bone resorption; down-regulation of bone resorption; downregulation of bone resorption
Parent terms: is a regulation of bone resorption; is a negative regulation of bone remodeling
Regulates: negatively regulates bone resorption
Aspect: biological process
Evidence codes: IBA biological aspect of ancestor; IEA electronic annotation

Genes annotated directly (2):
- DUSP18 (dual specificity phosphatase 18): involved in, IEA
- TMEM119 (transmembrane protein 119): involved in, IEA

Genes annotated directly: involved in, IBA; IEA (5):
- CARTPT (CART prepropeptide)
- INPP5D (inositol polyphosphate-5-phosphatase D)
- UBASH3B (ubiquitin associated and SH3 domain containing B)
- GPR137B (G protein-coupled receptor 137B)
- GPR137 (G protein-coupled receptor 137)
